Organism: Homo sapiens
Source: Rat Genome Database disease ontology annotations
Evidence codes: IAGP association of genotype and phenotype

Genes annotated directly (1):
- H4C5 (H4 clustered histone 5): IAGP from ClinVar; IAGP from OMIM; IAGP from ClinVar PMID:25741868

Disease: Tessadori-van Haaften Neurodevelopmental Syndrome 3
Characterized by global developmental delay with poor overall growth, impaired intellectual development, and speech difficulties. caused by heterozygous mutation in the H4C5 gene on chromosome 6p21.
Identifier: DOID:9003069
Synonyms: TEVANED3
Parent terms: is a Tessadori-van Haaften Neurodevelopmental Syndrome
